# negative regulation of ossification

Organism: Macaca mulatta
Source: Gene Ontology annotations
Aspect: biological process
Evidence codes: IEA electronic annotation; ISS sequence or structural similarity

Any process that stops, prevents, or reduces the frequency, rate or extent of ossification, the formation of bone or of a bony substance or the conversion of fibrous tissue or of cartilage into bone or a bony substance.

Genes annotated directly (1):
- SOX9 (SRY-box transcription factor 9): involved in, IEA; ISS

Genes annotated directly: involved in, IEA (19):
- MEF2C (myocyte enhancer factor 2C)
- CHSY1 (chondroitin sulfate synthase 1)
- SFRP1 (secreted frizzled related protein 1)
- DLK1 (delta like non-canonical Notch ligand 1)
- SMAD7 (SMAD family member 7)
- TMEM53 (transmembrane protein 53)
- SMAD6 (SMAD family member 6)
- SMAD2 (SMAD family member 2)
- SMAD3 (SMAD family member 3)
- MDK (midkine)
- RBPJ (recombination signal binding protein for immunoglobulin kappa J region)
- GDF10 (growth differentiation factor 10)
- ACVR1B (activin A receptor type 1B)
- HIF1A (hypoxia inducible factor 1 subunit alpha)
- LRP4 (LDL receptor related protein 4)
- BMP3 (bone morphogenetic protein 3)
- KREMEN2 (kringle containing transmembrane protein 2)
- NOTCH1 (notch receptor 1)
- KREMEN1 (kringle containing transmembrane protein 1)

Further genes annotated to more specific terms (10):
- AHSG (alpha 2-HS glycoprotein)
- BCOR (BCL6 corepressor)
- CCR1 (C-C motif chemokine receptor 1)
- ECM1 (extracellular matrix protein 1)
- FGF23 (fibroblast growth factor 23)
- GREM1 (gremlin 1, DAN family BMP antagonist)
- PTK2B (protein tyrosine kinase 2 beta)
- RFLNA (refilin A)
- RFLNB (refilin B)
- SRGN (serglycin)

Identifier: GO:0030279
Synonyms: down regulation of ossification; down-regulation of ossification; downregulation of ossification; negative regulation of bone biosynthesis; negative regulation of bone formation
Parent terms: is a regulation of ossification; is a negative regulation of multicellular organismal process
Regulates: negatively regulates ossification
Child terms with annotated genes: negative regulation of bone mineralization (10)
